CLC (Homo sapiens): relations recorded in MSigDB transcription factor motif sets

CLC has its expression controlled by ATF4; BACH2; EN1; ESRRA; FOXO1; FOXO3; FOXO4; GTF3A; HAND1; HNF1A; JUN; LEF1; MAFG; MAZ; MYOD1; MYOG; NF1; NFE2; NFE2L2; NKX2-1; NR3C1; PAX4; RREB1; RXRA; SF1.
CLC has its expression controlled by SMAD4; SPZ1; SRY; TCF3; TEAD1.